Gene set: general
Species: Homo sapiens
Database: Harmonizome dataset GeneRIF Biological Term Annotations
Set type: biological term
Association: gene-biological term associations from literature-supported statements describing functions of genes
Measurement: association by literature curation

Genes (659):
DROSHA, SNAPC1, SERF1A, CRTC1, SLPI, SERPINA1, RIPK1, IGF1R, TH, PML, C3, AR, SLCO1B1, EFHC2, FOXF1, GGT1, CUBN, MAK, MAPK1, GNE, HBG1, SRC, HSD17B10, HOXB13, SLC29A4,
NDRG1, APC, RAPSN, VKORC1, ALDH1L1, ABCA3, HLA-DQA1, GSTM1, GSK3B, ASPM, EIF2AK4, HSPA4, HGF, PRKAB1, HLA-DRB1, AGTR2, F5, MYO9B, DDHD2, ADAM33, PAFAH1B1, ABCG1, MARVELD2, DAO, SULT1A1,
TLR2, MAOA, CTSH, CARD8, RET, DDAH2, UTRN, CYGB, HTR4, OXT, GABRG2, XRCC6, KAT2A, RECQL5, KRAS, TPM1, GSTP1, VTN, SRD5A2, SERPINF1, FOXP2, PTPRC, ADM2, HSP90AA1, S100B,
APOA4, TSC2, NUAK2, HMGA2, IDO1, CYBA, GABRA2, PKD2, TNFRSF11A, ROBO3, HSPA1A, LAMA3, PPARG, ATP7B, SRM, IRS1, PLA2G6, CRABP2, AATF, IL23R, BACE1, B3GAT1, CYP2E1, CD3E, HSPD1,
BRD1, PMP22, CACNA1C, SOD3, GABARAP, GNB1L, RAG1, TP63, PPARD, LIPC, CALD1, GHSR, TERC, ALPL, TNFSF12, H1-4, KCNQ1, NLRP3, TPH1, HERC5, PARK7, PIK3AP1, NUCLEOLIN, F2, PDYN,
PPRC1, MBL2, CHGB, RAG2, MTOR, FUS, MC1R, APOC1, KIF13B, FAAH, GAS6, PGR, APOA2, AGER, PANK2, KCNJ10, FBXO3, CTAG1B, F8, SOD1, CTLA4, IFNA1, APOA1, MC4R, TF,
LRP2, ZFHX3, GREM1, CDKAL1, DRD2, GTF2H4, BSG, GPT2, IDH1, FANCD2, TEAD1, CCN1, CDK8, GALNT2, CREB3L2, MECOM, VDR, ZNF764, ATXN3, FCN1, ABO, CYP27A1, IGF1, SLC6A3, ERCC6,
PCSK9, BTF3, IFNL3, VCL, VAMP7, SNAP25, ANKK1, DLG1, APTX, IFNL2, ENO2, SNCA, TOP1, PTPN22, GNRH1, NPPA, ESR1, ADRA2A, TOPBP1, ZW10, SOX9, TNNT2, PIK3C2A, CRP, GPM6A,
MTHFR, MCPH1, MSH6, MAP2, AKT1, FEN1, HDAC4, SLC22A2, MMP3, MYC, PAH, CYP2U1, CLK1, H19, LCAT, CD14, PROCR, APOB, GNL3, EGR1, CFTR, KAT8, CTBP1, PFN1, NR1H3,
ABCA4, CLSPN, NAT2, CDKN1B, AVP, CHRNA5, GBA2, KLRC2, CHGA, CHEK2, IFNA2, PNN, PTEN, CDKN2A, PRNP, IDH2, CIC, NFYA, P2RX1, CBL, PROM1, GBA1, ARPC4, ABCA1, RALBP1,
BDNF, PPARGC1B, NQO1, FLOT1, MYCN, TIMP1, TAS2R38, TRIM5, HTR1A, RAB11A, BLCAP, VPS54, NBN, TJP2, CREM, POLR2A, LEMD3, LAMA2, SLC38A2, RGS2, JUN, TCF7L2, NGFR, LIPA, CHI3L1,
CHEK1, APOE, NCOA3, BMPR2, HDAC3, DNAAF4, P2RY12, ABI1, NEDD4L, SYNE2, TLN2, DNAJC3, GNRHR, TRA, ADD1, TFAM, GCM1, HOXA1, ESRP1, COMT, EGFR, MPST, SLC22A3, B2M, SLC6A4,
XPC, ATR, NCK1, DPP4, DBH, DTNBP1, SLC22A6, ANGPTL2, HDAC2, CYP2C19, VAMP4, SUB1, LRP6, ATRX, PTK2B, ABCB1, NLRP7, CALR, LMX1B, PTP4A1, PON1, FADD, TST, MMP10, TNF,
DKK1, NOD2, ITM2B, MESD, LIPG, UHRF1, FMR1, OSM, FOXA2, ADRB3, ADM, LRP5, VDAC1, SLC8A1, ANKH, NRL, BTG2, WWTR1, ITSN1, TRIO, MEFV, FLT3, GABRA1, PRKN, MS4A2,
IRF1, TERT, MLH1, CALCA, PRKDC, ERCC4, RASSF1, ARMS2, MASP2, TRPM4, ZNF202, FH, SMARCA5, NOD1, SLC26A4, CCL17, POLG, F13B, TPO, ARID1B, FCER2, CHRNB4, EPB41L3, FURIN, PNPLA3,
IL6R, PRKD1, OLIG2, MSH2, SLC6A2, FOSL1, HNF1A, GHRL, TAF4, SERF2, GJB2, GPI, ZAP70, TLN1, CHD6, JAK2, ALMS1, GABARAPL2, ELN, PIM1, CAPN2, HNF4A, BRCA1, CCS, IL2,
TNFSF13B, PMAIP1, NAPSA, ITPR1, STAT4, WFS1, SMPD1, GOLM1, APOA5, DCX, CNP, ANK2, STEAP4, PTPN6, PRL, PSMD2, PROC, RNF128, MAGEA1, TP53, PIN1, NOL3, MET, MIR29A, RACK1,
NCOA1, KCNJ11, ALDH5A1, NLGN1, ACTN3, SAT1, DPY19L2, PTH, CAMK1, FADS2, CYP1A1, LCT, KIF5B, VIPR1, NPM1, MYOCD, PRKD2, LCN2, HFE, GNPTG, CA9, CTCF, FGFR3, SERPINA12, OPA1,
SIRT1, GSK3A, TRPV1, HTT, CD38, IRAK4, DMTN, GGT2P, KLF11, EIF2A, TPT1, WNK4, DAOA, KIT, ACVR2A, IL6, ADIPOQ, CSNK2B, LMNA, CALCRL, APOC3, INSL3, FASLG, LDLR, IL1B,
MIR27A, TBK1, NRP1, STEAP3, MBD2, F13A1, CHRM2, IFNG-AS1, ING1, EDNRA, RNF31, TARDBP, PRSS1, ATF7IP, PSEN2, FABP4, FLNA, TFRC, VPS13C, DDX6, RETN, SS18, ACTN1, HNRNPD, TCERG1,
CNTNAP2, AICDA, ETV1, PCSK1, LTA, MEN1, HIF1A, LHCGR, EDN1, CAPN1, RGS21, BANK1, HSF1, CORO1C, CHRNA3, DHFR2, OGG1, WASL, PMS2, ATM, THY1, STAT3, ACE, CCN2, MMP9,
SCNN1G, EGF, GAGE1, CNR2, TTN, GABRB3, AGT, FOS, TBP, BRCA2, YY1, VLDLR, PTPN11, IBD5, TREM1, HSPB1, RNASEL, CFH, RPS6KA3, TREM2, CNR1, LEP, DCN, CCL5, ADORA2B,
H1-2, NEDD4, TNFRSF1B, FAT1, COL2A1, HTR2C, OAZ1, DISC1, MT2A, APP, ECE1, HAMP, CCR3, IL21, CD2AP, PRLR, CD3G, HSPE1, ALOX5AP, FCGR2A, PIK3CA, AMH, SLC23A1, PLN, OLR1,
AGTR1, HLA-DQB1, PPARGC1A, ELAVL1, CD2, TRPA1, POU5F1, LTF, KIF5A, MOS, SP1, GTF2H1, SDHB, PARP14, IL10, HLA-B, SERPINH1, GLRA1, CSF1, CR1, LRP1, IRF5, GSTT1, CHKB, CYP2C9,
MUTYH, PIK3CG, INSIG2, PTGS2, CTSD, CREB3L1, PTX3, TAF12, KDR, NPPB, IFNB1, CREBBP, PSIP1, KLRK1, GOPC, MIR2909, CYP2D6, ADD3, RIGI, SLC2A9, CRK, FLG, TXNIP, MMP1, TPH2,
CRYZ, FTO, ADRB2, GPT, ILK, CAPN3, PKP2, PRKCH, KISS1, PNPO, VWF, PDXK, LCK, ANK3, SMN1, WRN, CD58, LPA, KIF11, RNPEPL1, DAPK1, SERPINE1, RIC3, IL12B, TIMP2,
MCL1, MGMT, BAZ1A, IGF2, MUC5B, CDC42, CLU, HBP1, MAPK3
